# Highly expressed in Smooth muscle cell umbilical artery

Organism: Rattus norvegicus
Source: miEAA, Cellular miRNAome Highly expressed mature

microRNAs (8):
rno-let-7c-5p, rno-let-7f-5p, rno-miR-100-5p, rno-miR-127-3p, rno-miR-143-3p, rno-miR-21-5p, rno-miR-22-3p, rno-miR-27a-3p
